Structure: ray 4
Species: Caenorhabditis elegans
Database: WormBase anatomy annotations
Description: male sensory organ, fourth from most anterior.
Identifier: WBbt:0006949
Parent terms: is a ray
Child terms with annotated genes: ray 4 left (63); ray 4 right (63)

Genes expressed here (1):
- lgc-35 (Gamma-aminobutyric acid receptor subunit beta): WBPaper00046442

Further genes annotated to more specific terms (63):
hlh-10 che-13 arl-6 cwp-4 mab-21 mec-6 osm-12 mab-20 unc-18 egl-2 ceh-13 bbs-5 sin-3 cho-1 ida-1 nphp-1 mab-7 dmd-3 rcan-1 chn-1 tbb-4 unc-130 egl-46 nphp-4 ldb-1
sto-3 ins-2 eff-1 ceh-48 twk-9 che-2 srw-140 unc-17 atp-2 stam-1 aptf-4 bbs-2 unc-103 pkd-2 klp-6 crim-1 bas-1 cwp-2 arl-13 sop-3 cwp-1 cwp-3 mab-23 osm-9 nhr-22
mab-3 flp-12 flp-11 lov-1 osm-5 ces-2 bbs-8 hsp-43 eat-20 AH6.3 cwp-5 bbs-1 ram-5
